Organism: Mus musculus
Source: DIANA-TarBase v9

Targets supported by HITS-CLIP (7):
Anp32b, Dsp, Krt14, Rps2, Sik2, Wdr82, Zfp800

microRNA: mmu-miR-6388
